# glycine-gated chloride ion channel activity

Organism: Homo sapiens
Source: miEAA, miRPathDB GO Molecular function mature

microRNAs (3):
hsa-miR-6867-5p, hsa-miR-574-5p, hsa-miR-6818-5p
